autosomal dominant intellectual developmental disorder 69
Homo sapiens, Rat Genome Database disease ontology annotations

An autosomal dominant intellectual developmental disorder characterized by developmental delay with variably impaired intellectual development that has material basis in heterozygous mutation in the LMAN2L gene on chromosome 2q11.

Identifier: DOID:0061042
Synonyms: autosomal dominant mental retardation 69; MRD69
Parent terms: is a autosomal dominant intellectual developmental disorder
Evidence codes: IAGP association of genotype and phenotype

Genes annotated directly (1):
- LMAN2L (lectin, mannose binding 2 like): IAGP from ClinVar; IAGP from OMIM
